GO term: regulation of G0 to G1 transition
Species: Bos taurus
Database: Gene Ontology annotations
Description: A cell cycle process that modulates the rate or extent of the transition from the G0 quiescent state to the G1 phase.
Identifier: GO:0070316
Parent terms: is a regulation of cell cycle process
Regulates: regulates G0 to G1 transition
Child terms with annotated genes: positive regulation of G0 to G1 transition (1)
Aspect: biological process
Evidence codes: ISS sequence or structural similarity

Genes annotated directly (1):
- CDKN2B (cyclin dependent kinase inhibitor 2B): involved in, ISS

Further genes annotated to more specific terms (1):
- RRM1 (ribonucleotide reductase catalytic subunit M1)
